Structure: superficial lateralis
Species: Danio rerio
Database: Alliance of Genome Resources curated wild-type expression
Description: Slow twitch muscle derived from the lateral wedge-shaped strip of slow muscle cells originally positioned at the lateral end of the horizontal myoseptum. In the adult it is a thin band of  muscle positioned mediolaterally above the epaxial-hypaxial junction,  posteriorly the superficial lateralis elaborates into the superficial lateralis dorsalis and superficial lateralis ventralis.
Identifier: ZFA:0000286
Synonyms: lateralis superficialis
Parent terms: is a muscle; part of trunk musculature
Aspect: zebrafish anatomy

Genes expressed here (4):
- smyhc1 (slow myosin heavy chain 1): (Juvenile:Days 30-44, RNA in situ) PMID:18480160
- actn2b (actinin, alpha 2b): (Larval:Day 4, RNA in situ) PMID:19842183
- smyhc2 (slow myosin heavy chain 2): (Larval:Day 4, RNA in situ) PMID:18480160; (Juvenile:Days 30-44, RNA in situ) PMID:18480160; 1 more
- smyhc3 (slow myosin heavy chain 3): (Larval:Day 4, RNA in situ) PMID:18480160; (Adult, RNA in situ) PMID:18480160; 1 more
